Organism: Mus musculus
Source: miEAA, miRTarBase mature

microRNAs (16):
- mmu-miR-466i-5p
- mmu-miR-669f-5p
- mmu-miR-669k-3p
- mmu-miR-466n-5p
- mmu-miR-804
- mmu-miR-669h-3p
- mmu-miR-466d-5p
- mmu-miR-466k
- mmu-miR-669l-5p
- mmu-miR-466l-5p
- mmu-miR-669a-5p
- mmu-miR-329-3p
- mmu-miR-669p-5p
- mmu-miR-466i-3p
- mmu-miR-362-3p
- mmu-miR-466f-3p

microRNA set: Xk
